# SW-1116_cell

Organism: Homo sapiens
Source: Enrichr library Jensen TISSUES
Set type: genes or proteins expressed in a tissue or cell type
Resource: http://tissues.jensenlab.org/

Genes (15):
MTMR3, HSA-MIR-561-3P, ECHDC1, TRAPPC4, UBE2Q1, HSA-MIR-449B-5P, UBAP2L, ZDHHC1, XAF1, SLC25A22, MIR1231, UFD1, HSA-MIR-4524A-5P, HSA-MIR-574-5P, HSA-MIR-524-3P
